Organism: Sus scrofa
Source: Gene Ontology annotations
Aspect: biological process
Evidence codes: IBA biological aspect of ancestor; IEA electronic annotation

Genes annotated directly (2):
- B3GNT9 (UDP-GlcNAc:betaGal beta-1,3-N-acetylglucosaminyltransferase 9): involved in, IBA
- B3GNT6 (UDP-GlcNAc:betaGal beta-1,3-N-acetylglucosaminyltransferase 6): involved in, IBA

Genes annotated directly: involved in, IBA; IEA (4):
- B3GNT2 (UDP-GlcNAc:betaGal beta-1,3-N-acetylglucosaminyltransferase 2)
- B3GNT3 (UDP-GlcNAc:betaGal beta-1,3-N-acetylglucosaminyltransferase 3)
- B3GNT4 (UDP-GlcNAc:betaGal beta-1,3-N-acetylglucosaminyltransferase 4)
- B3GNT8 (UDP-GlcNAc:betaGal beta-1,3-N-acetylglucosaminyltransferase 8)

GO term: poly-N-acetyllactosamine biosynthetic process
The chemical reactions and pathways resulting in the formation of poly-N-acetyllactosamine, a carbohydrate composed of N-acetyllactosamine repeats (Gal-beta-1,4-GlcNAc-beta-1,3)n.
Identifier: GO:0030311
Synonyms: poly-N-acetyllactosamine anabolism; poly-N-acetyllactosamine biosynthesis; poly-N-acetyllactosamine formation; poly-N-acetyllactosamine synthesis
Parent terms: is a aminoglycan biosynthetic process; is a poly-N-acetyllactosamine metabolic process
